ZC3H8 (zinc finger CCCH-type containing 8) (part 2 of 2)
Homo sapiens, TFLink, small- and large-scale evidence

Targets, continued:
MPZ, MPZL1, MRAP, MRE11, MREG, MRFAP1, MRM2, MRM3, MRO, MROH6, MROH8, MRPL1, MRPL11, MRPL12, MRPL13, MRPL15, MRPL16, MRPL18, MRPL19, MRPL2, MRPL24, MRPL27, MRPL3, MRPL30, MRPL32,
MRPL33, MRPL34, MRPL35, MRPL37, MRPL38, MRPL39, MRPL41, MRPL42, MRPL43, MRPL44, MRPL45, MRPL47, MRPL48, MRPL50, MRPL52, MRPL54, MRPL55, MRPL58, MRPL9, MRPS10, MRPS11, MRPS12, MRPS14, MRPS17, MRPS18A,
MRPS18C, MRPS21, MRPS22, MRPS23, MRPS25, MRPS27, MRPS28, MRPS30, MRPS34, MRPS35, MRPS7, MRS2, MRTFA, MRTFB, MSANTD1, MSANTD3, MSANTD4, MSI2, MSL1, MSL2, MST1R, MSX1, MSX2, MT1E, MT1X,
MT2A, MTA2, MTBP, MTCP1, MTERF1, MTERF4, MTF2, MTFR1L, MTFR2, MTHFD1, MTHFD1L, MTHFD2, MTHFS, MTIF3, MTLN, MTMR11, MTMR12, MTMR4, MTMR8, MTNAP1, MTOR, MTR, MTRES1, MTREX, MTRFR,
MTRNR2L8, MTSS1, MTTP, MTURN, MTUS1, MUC1, MUC20, MUL1, MUS81, MUTYH, MVB12B, MVD, MVK, MVP, MXD1, MXD3, MXI1, MXRA7, MYADML2, MYBBP1A, MYC, MYCBP, MYCBP2, MYCBPAP, MYCN,
MYD88, MYEOV, MYH10, MYH9, MYL11, MYL12A, MYL2, MYL6, MYNN, MYO15B, MYO18A, MYO19, MYO1A, MYO1C, MYO1D, MYO1E, MYO1H, MYO5B, MYO9A, MYO9B, MYOM1, MYOM2, MYOM3, MYRF, MYSM1,
MZF1, MZT2B, N4BP2, N4BP2L2, NAA15, NAA20, NAA25, NAA30, NAA35, NAA38, NAA50, NAA60, NAA80, NABP1, NABP2, NACA, NADK2, NADSYN1, NAGK, NAGPA, NAGS, NAIF1, NAMPT, NANS, NAPA,
NAPEPLD, NAPG, NAPRT, NAPSA, NARF, NARS1, NARS2, NASP, NAT10, NAT9, NATD1, NAV2, NBAS, NBEAL1, NBEAL2, NBL1, NBN, NBPF1, NBPF19, NBR1, NCALD, NCAN, NCAPG, NCBP1, NCBP2L,
NCBP3, NCDN, NCEH1, NCK1, NCKIPSD, NCLN, NCMAP, NCOA3, NCOA4, NCOA7, NCOR2, NDC1, NDC80, NDFIP1, NDRG1, NDRG3, NDRG4, NDST1, NDST3, NDUFA1, NDUFA12, NDUFA2, NDUFA5, NDUFA6, NDUFA9,
NDUFAB1, NDUFAF1, NDUFAF4, NDUFAF5, NDUFAF8, NDUFB1, NDUFB11, NDUFB3, NDUFB5, NDUFB8, NDUFB9, NDUFC1, NDUFC2, NDUFC2-KCTD14, NDUFS1, NDUFS2, NDUFS3, NDUFS4, NDUFS5, NDUFS6, NDUFS7, NDUFS8, NDUFV1, NECAP1, NECTIN2,
NEDD1, NEDD4L, NEDD8, NEDD8-MDP1, NEIL1, NEK2, NEK4, NEK6, NEK8, NELFA, NELFCD, NELFE, NEMF, NEMP1, NES, NEU3, NEURL1, NEURL2, NEURL4, NF2, NFATC2IP, NFATC4, NFE2L1, NFE2L2, NFIA,
NFKB2, NFKBIB, NFKBIL1, NFKBIZ, NFU1, NFX1, NFXL1, NFYC, NGDN, NGEF, NGFR, NHEJ1, NHERF1, NHLRC2, NHP2, NIBAN2, NIF3L1, NIP7, NIPSNAP1, NIPSNAP2, NIT2, NKAIN4, NKAPD1, NKIRAS1, NKPD1,
NKX6-1, NLE1, NLK, NLRC5, NLRP12, NLRX1, NME1, NME2, NME3, NME6, NME7, NMNAT1, NMNAT2, NMRAL1, NMT1, NMT2, NMU, NNMT, NOAZFP, NOCT, NOL12, NOL7, NOL8, NOL9, NOLC1,
NOP10, NOP16, NOP2, NOP53, NOP56, NOP58, NOP9, NOS2, NOSIP, NOTCH2NLA, NOX4, NOXA1, NOXO1, NPAS1, NPB, NPFF, NPHP4, NPLOC4, NPM1, NPPB, NPR2, NPR3, NPRL2, NPTN, NPTX2,
NPW, NPY1R, NQO1, NQO2, NR1H2, NR1H3, NR1H4, NR1I2, NR2C2, NR2C2AP, NR2E3, NR2F1, NR2F2, NR2F6, NR3C2, NR6A1, NRBP1, NRF1, NRM, NRN1L, NSA2, NSD1, NSD2, NSD3, NSFL1C,
NSL1, NSMCE1, NSMCE2, NSRP1, NSUN4, NSUN6, NT5C, NT5DC3, NT5DC4, NT5E, NTAN1, NTAQ1, NTHL1, NTMT1, NTPCR, NTSR1, NUBP1, NUBP2, NUBPL, NUCB1, NUCKS1, NUDCD1, NUDCD3, NUDT1, NUDT15,
NUDT18, NUDT19, NUDT2, NUDT3, NUDT4, NUDT4B, NUDT6, NUDT9, NUF2, NUFIP1, NUFIP2, NUMA1, NUMB, NUP107, NUP133, NUP153, NUP155, NUP188, NUP205, NUP214, NUP35, NUP37, NUP42, NUP43, NUP85,
NUP88, NUP93, NUSAP1, NUTM1, NXPH1, OARD1, OAS2, OAS3, OASL, OAZ3, OBI1, OCIAD1, ODAD1, ODAD2, ODAD3, ODAD4, ODR4, OGA, OGDH, OGFR, OGFRL1, OGT, OIP5, OLFM1, OLFM2,
OLFML2B, OMA1, OPA1, OPA3, OPHN1, OPTN, OR51B5, OR5J2, ORAI3, ORC1, ORMDL3, OSBP, OSBP2, OSBPL2, OSBPL5, OSBPL6, OSER1, OSGEP, OSGEPL1, OSGIN1, OSMR, OSR1, OTUD3, OTUD6B, OTX1,
OVCA2, OVOL2, OXA1L, OXLD1, OXR1, OXSR1, P3H3, P3H4, P4HA2, P4HB, P4HTM, PA2G4, PAAT, PABIR1, PABIR3, PABPC1, PABPC1L, PABPC4, PABPN1, PACRGL, PACS1, PACSIN3, PADI1, PADI4, PAEP,
PAFAH1B2, PAFAH2, PAGR1, PAIP1, PAK1, PAK6, PALB2, PALLD, PALM, PALS1, PALS2, PAN2, PANK1, PANK2, PANK3, PAPLN, PAPOLA, PAPSS2, PAQR4, PAQR5, PARD6A, PARG, PARK7, PARN, PARP16,
PARP2, PARP3, PARP6, PARS2, PARVG, PASK, PATL2, PAX6, PAXBP1, PBK, PBRM1, PBX1, PBX4, PCBP1, PCBP2, PCBP3, PCBP4, PCCA, PCCB, PCDH1, PCDHB9, PCED1A, PCF11, PCID2, PCLAF,
PCM1, PCMTD1, PCNA, PCNP, PCNT, PCNX3, PCP4, PCSK5, PCYOX1, PCYT1A, PCYT2, PDAP1, PDCD11, PDCD2L, PDCD6, PDCL, PDCL3, PDE10A, PDE11A, PDE12, PDE1C, PDE2A, PDE4A, PDE4C, PDE6D,
PDE6G, PDE7A, PDGFA, PDGFRA, PDIA5, PDIA6, PDK1, PDLIM2, PDLIM7, PDP1, PDP2, PDSS2, PDXDC1, PDXP, PDZD11, PDZD8, PDZD9, PEAK1, PEAR1, PEBP4, PECAM1, PECR, PEF1, PELO, PEMT,
PER1, PER2, PERP, PES1, PET100, PEX10, PEX11G, PEX13, PEX19, PEX2, PEX5, PEX6, PEX7, PFAS, PFDN2, PFDN4, PFDN6, PFKFB1, PFKFB2, PFKFB4, PFKL, PFKM, PGAM1, PGAM5, PGAP3,
PGAP4, PGBD2, PGBD3, PGBD4, PGGT1B, PGM1, PGM2, PGM2L1, PGPEP1, PGS1, PHB1, PHB2, PHC1, PHC2, PHC3, PHETA1, PHETA2, PHF12, PHF14, PHF19, PHF20, PHF23, PHF5A, PHF8, PHIP,
PHLDA1, PHLDB1, PHLDB2, PHOSPHO2, PHPT1, PHRF1, PHYH, PHYKPL, PI3, PIBF1, PICALM, PICK1, PIDD1, PIERCE2, PIEZO1, PIF1, PIGB, PIGBOS1, PIGC, PIGK, PIGL, PIGM, PIGN, PIGS, PIGT,
PIGU, PIGV, PIH1D1, PIH1D2, PIK3C2B, PIK3CA, PIK3CD, PIK3IP1, PIK3R2, PIK3R3, PIK3R4, PIKFYVE, PIM1, PIN1, PINK1, PINLYP, PIP4K2C, PIP4P1, PIP5K1A, PIP5K1B, PIP5KL1, PIPOX, PISD, PITHD1, PITPNB,
PITX3, PIWIL2, PJA2, PKD2, PKIB, PKM, PKN1, PKN3, PLA2G2E, PLA2G4A, PLA2G4C, PLA2G4D, PLA2G6, PLAA, PLAU, PLAUR, PLB1, PLBD2, PLCB1, PLCB3, PLCB4, PLCD1, PLCD3, PLCG2, PLCXD2,
PLD1, PLD3, PLEC, PLEK2, PLEKHA3, PLEKHA4, PLEKHA5, PLEKHA8, PLEKHB2, PLEKHG1, PLEKHG2, PLEKHG5, PLEKHG6, PLEKHH1, PLEKHH3, PLEKHJ1, PLEKHM1, PLEKHM3, PLGRKT, PLIN1, PLK1, PLK2, PLK4, PLOD1, PLOD3,
PLPBP, PLPP5, PLPP6, PLXDC1, PLXNB1, PLXNC1, PMAIP1, PMEL, PMEPA1, PMFBP1, PMM1, PMPCA, PMVK, PNISR, PNKD, PNN, PNO1, PNP, PNPLA4, PNPLA6, PNPLA8, PNPO, PNPT1, POC1B, POC1B-GALNT4,
POC5, PODXL, POF1B, POFUT2, POFUT3, POFUT4, POGLUT1, POGLUT2, POLA2, POLB, POLD3, POLD4, POLDIP3, POLG, POLG2, POLI, POLL, POLQ, POLR1A, POLR1B, POLR1E, POLR1F, POLR1G, POLR1H, POLR2A,
POLR2H, POLR2I, POLR2K, POLR2M, POLR3B, POLR3C, POLR3D, POLR3F, POLR3GL, POMT2, POP1, POP4, POP7, POR, PORCN, POT1, POU2F1, POU2F2, POU2F3, PPAN, PPARD, PPAT, PPCDC, PPEF1, PPFIBP1,
PPIA, PPIE, PPIF, PPIG, PPIH, PPIL3, PPM1A, PPM1F, PPM1H, PPM1J, PPM1L, PPM1M, PPME1, PPOX, PPP1CB, PPP1CC, PPP1R12A, PPP1R12C, PPP1R13L, PPP1R15A, PPP1R18, PPP1R1B, PPP1R1C, PPP1R21, PPP1R2C,
PPP1R35, PPP1R37, PPP1R3B, PPP1R3F, PPP1R7, PPP1R9B, PPP2CB, PPP2R1A, PPP2R5A, PPP2R5B, PPP2R5E, PPP3R1, PPP4C, PPP4R3B, PPP4R4, PPP5C, PPP5D1P, PPP6C, PPP6R1, PPP6R2, PPRC1, PPWD1, PRADC1, PRAG1, PRAME,
PRCC, PRCD, PRCP, PRDM15, PRDM4, PRDX5, PRDX6, PREB, PRELID1, PRELID2, PRELID3A, PREP, PREPL, PREX1, PRICKLE1, PRIM2, PRKACA, PRKACB, PRKAG2, PRKCE, PRKCH, PRKCI, PRKCSH, PRKD2, PRKDC,
PRKRIP1, PRMT1, PRMT3, PRMT5, PRMT7, PRMT9, PRND, PROCR, PROKR1, PRORP, PROSER3, PRP4K, PRPF18, PRPF19, PRPF31, PRPF38A, PRPF4, PRPF40A, PRPF40B, PRPF6, PRPF8, PRPSAP1, PRPSAP2, PRR11, PRR14,
PRR25, PRR3, PRR36, PRR5, PRR5-ARHGAP8, PRR9, PRRC2A, PRRC2C, PRRG2, PRRG4, PRRT2, PRRT4, PRSS16, PRSS23, PRSS48, PRSS54, PRSS8, PRX, PSD3, PSD4, PSEN2, PSIP1, PSMA1, PSMA2, PSMA3,
PSMA6, PSMB1, PSMB3, PSMB4, PSMB5, PSMB6, PSMB7, PSMB8, PSMB9, PSMC1, PSMC2, PSMC3, PSMC3IP, PSMC4, PSMC5, PSMC6, PSMD1, PSMD10, PSMD11, PSMD13, PSMD2, PSMD3, PSMD5, PSMD8, PSME3,
PSORS1C1, PSPC1, PSPH, PSRC1, PSTK, PSTPIP2, PTBP1, PTCD1, PTCD2, PTCD3, PTCH1, PTDSS1, PTER, PTGER4, PTGES, PTGES3, PTGR1, PTGS1, PTH1R, PTK2, PTK2B, PTMA, PTMS, PTP4A1, PTP4A2,
PTPA, PTPN1, PTPN13, PTPN14, PTPN18, PTPN22, PTPN23, PTPN3, PTPN4, PTPRE, PTPRG, PTPRJ, PTRH1, PTRH2, PTRHD1, PUM1, PUM3, PUS10, PUS3, PUS7L, PWP1, PWWP2A, PXDN, PXK, PYGL,
PYGM, PYM1, PYROXD2, PYY, QPCT, QPCTL, QRICH1, QSOX2, QTGAL, QTRT1, QTRT2, R3HCC1, R3HDM1, R3HDML, RAB11A, RAB11B, RAB11FIP2, RAB11FIP4, RAB11FIP5, RAB12, RAB13, RAB14, RAB15, RAB17, RAB1B,
RAB26, RAB27A, RAB28, RAB30, RAB34, RAB37, RAB3A, RAB3B, RAB3D, RAB3IP, RAB4B, RAB5A, RAB5B, RAB5C, RAB5IF, RAB6A, RAB7A, RABAC1, RABEPK, RABGGTB, RAC2, RACGAP1, RACK1, RAD18, RAD21,
RAD23A, RAD50, RAD51, RAD51AP1, RAD51B, RAD51C, RAD52, RAD54B, RAD54L, RAD9A, RADIL, RADX, RAET1E, RAF1, RAI14, RALGAPA1, RALGAPB, RALGDS, RALGPS2, RALYL, RAMP1, RANBP10, RANBP2, RANBP6, RAP1A,
RAP1B, RAP1GAP, RAPGEF6, RAPGEFL1, RARA, RARG, RARS1, RASD2, RASGEF1C, RASGRF1, RASGRP2, RASGRP3, RASGRP4, RAVER1, RB1, RBBP5, RBBP8, RBFOX2, RBKS, RBL1, RBL2, RBM10, RBM12, RBM12B, RBM14,
RBM15, RBM19, RBM22, RBM23, RBM25, RBM27, RBM39, RBM42, RBM43, RBM45, RBM47, RBM48, RBM4B, RBM6, RBM7, RBMX2, RBP7, RBPJ, RBPMS, RBSN, RC3H2, RCAN1, RCAN3, RCBTB2, RCC1,
RCHY1, RCL1, RCN1, RCOR2, RCVRN, RDH10, RDH11, RDH13, RDH5, RDX, RECQL, RECQL5, REELD1, REEP5, RELCH, RERE, RESF1, RESP18, RETREG2, REV1, REV3L, REXO4, REXO5, RFC2, RFC3,
RFC4, RFK, RFT1, RFX1, RFX2, RFX3, RGL2, RGS17, RGS2, RGS20, RGS3, RGS4, RGS5, RGS6, RHBDD2, RHBDD3, RHEB, RHOBTB2, RHOBTB3, RHOC, RHOF, RHPN1, RIDA, RIF1, RIMKLB,
RIMOC1, RIN2, RIOK2, RIOK3, RIPK1, RIPOR1, RITA1, RLF, RMI2, RMND1, RMP64, RNASEK, RNASEK-C17orf49, RND1, RND2, RND3, RNF113A, RNF121, RNF123, RNF125, RNF126, RNF128, RNF13, RNF130, RNF139,
RNF141, RNF145, RNF167, RNF185, RNF187, RNF20, RNF207, RNF212, RNF213, RNF214, RNF224, RNF25, RNF26, RNF34, RNF39, RNF40, RNF44, RNF6, RNF7, RNFT1, RNGTT, RNPS1, RO60, ROGDI, ROR2,
RPA2, RPAIN, RPE, RPEL1, RPF1, RPF2, RPGRIP1L, RPH3A, RPIA, RPL10, RPL11, RPL12, RPL13, RPL14, RPL15, RPL18, RPL19, RPL21, RPL22L1, RPL23, RPL23A, RPL24, RPL26, RPL27, RPL27A,
RPL28, RPL29, RPL30, RPL32, RPL34, RPL35, RPL35A, RPL36, RPL36A, RPL36A-HNRNPH2, RPL36AL, RPL37, RPL37A, RPL38, RPL41, RPL5, RPL7A, RPL7L1, RPL9, RPLP0, RPLP1, RPLP2, RPN1, RPP14, RPP25L,
RPRD1A, RPRD2, RPRM, RPS11, RPS12, RPS13, RPS15, RPS15A, RPS16, RPS17, RPS19, RPS2, RPS20, RPS21, RPS23, RPS26, RPS27, RPS27L, RPS29, RPS3, RPS3A, RPS5, RPS6, RPS6KA1, RPS6KA5,
RPS6KB2, RPS7, RPS8, RPS9, RPTOR, RPUSD2, RPUSD3, RPUSD4, RRAS, RRBP1, RRM1, RRM2, RRP12, RRP15, RRP1B, RRP36, RRP8, RRP9, RRS1, RSKR, RSL1D1, RSL24D1, RSPH1, RSPH14, RSPH3,
RSPH9, RSPO1, RSPO2, RSRC1, RSRC2, RSU1, RTBDN, RTCB, RTEL1, RTEL1-TNFRSF6B, RTF1, RTF2, RTKN, RTL10, RTL9, RTN4, RTTN, RUBCN, RUFY1, RUNX1, RUNX3, RUSC1, RUSC2, RUSF1, RUVBL2,
RWDD1, RXFP4, RXRB, S100A1, S100A10, S100A11, S100A13, S100A14, S100A16, S100A2, S100A3, S100A5, S100A6, S100A9, S100PBP, S1PR1, SAAL1, SACM1L, SAE1, SAFB, SAFB2, SAMD14, SAMM50, SAMTOR, SAP18,
SAP30BP, SARAF, SARS2, SART1, SART3, SASS6, SAT1, SAT2, SATB2, SAV1, SAXO5, SBDS, SBK1, SCAF1, SCAF11, SCAMP2, SCAMP3, SCAP, SCARB2, SCFD2, SCG2, SCGB2B2, SCLT1, SCLY, SCMH1,
SCML4, SCN3A, SCN4B, SCNM1, SCNN1A, SCO1, SCP2, SCPEP1, SCRN2, SCUBE1, SCUBE2, SCYL3, SDAD1, SDC1, SDCBP2, SDF2L1, SDHAF4, SDHC, SDK2, SDR39U1, SDS, SDSL, SEC14L1, SEC16B, SEC22B,
SEC23B, SEC23IP, SEC24C, SEC24D, SEC31A, SEC31B, SEC61A1, SEC61B, SEC61G, SEC62, SECISBP2, SECISBP2L, SECTM1, SEH1L, SELENOH, SELENOK, SELENOM, SELENOP, SELENOW, SEMA3B, SEMA3D, SEMA4A, SEMA4B, SEMA4D, SEMA4G,
SEMA6A, SENP1, SENP3, SENP5, SENP7, SEPHS1, SEPTIN12, SEPTIN2, SEPTIN7, SEPTIN8, SEPTIN9, SERF2, SERGEF, SERINC3, SERPINA5, SERPINB5, SERPINB8, SERPINE1, SERPINE3, SERTAD1, SERTAD3, SESN1, SESN2, SET, SETD3,
SETD4, SETD7, SETD9, SETDB1, SETDB2, SETX, SF1, SF3A2, SF3A3, SF3B1, SF3B3, SF3B5, SF3B6, SFI1, SFN, SFPQ, SFR1, SFTPA2, SFXN4, SGCB, SGK1, SGK3, SGO1, SGO2, SGPL1,
SGSM1, SGSM2, SGTA, SGTB, SH2B1, SH2D3A, SH2D3C, SH2D5, SH3BGRL3, SH3BP1, SH3BP2, SH3BP4, SH3BP5, SH3BP5L, SH3GL1, SH3GL3, SH3PXD2B, SH3RF1, SH3RF2, SH3TC1, SH3YL1, SHANK1, SHANK2, SHARPIN, SHB,
SHBG, SHC1, SHC4, SHF, SHISA5, SHKBP1, SHLD1, SHLD3, SHMT2, SHOC2, SHPK, SHQ1, SIDT2, SIGLEC10, SIGLECL1, SIKE1, SIL1, SIN3B, SINHCAF, SIPA1, SIPA1L3, SIRAL1, SIRT2, SIRT3, SIRT4,
SIRT5, SIRT7, SIVA1, SIX3, SKA1, SKA2, SKAP1, SKP1, SKP2, SLC11A2, SLC12A4, SLC12A6, SLC12A8, SLC12A9, SLC13A3, SLC14A1, SLC14A2, SLC16A13, SLC16A3, SLC16A5, SLC16A7, SLC17A5, SLC18B1, SLC19A2, SLC1A1,
SLC1A3, SLC1A5, SLC20A2, SLC22A11, SLC22A15, SLC22A4, SLC22A5, SLC24A1, SLC25A1, SLC25A11, SLC25A17, SLC25A21, SLC25A24, SLC25A25, SLC25A26, SLC25A27, SLC25A3, SLC25A32, SLC25A36, SLC25A39, SLC25A40, SLC25A42, SLC25A44, SLC25A45, SLC25A51,
SLC25A53, SLC26A2, SLC26A5, SLC27A3, SLC27A5, SLC29A1, SLC29A2, SLC2A13, SLC2A2, SLC2A5, SLC30A3, SLC30A4, SLC30A5, SLC30A6, SLC30A9, SLC31A1, SLC33A1, SLC35A3, SLC35A4, SLC35A5, SLC35C1, SLC35E1, SLC35E4, SLC35F3, SLC35F4,
SLC36A1, SLC36A4, SLC37A2, SLC37A3, SLC38A1, SLC38A10, SLC38A12, SLC38A2, SLC38A3, SLC38A6, SLC38A7, SLC39A1, SLC39A10, SLC39A11, SLC39A13, SLC39A3, SLC39A4, SLC39A6, SLC39A7, SLC39A9, SLC3A2, SLC41A1, SLC41A3, SLC43A1, SLC43A2,
SLC44A1, SLC44A2, SLC44A4, SLC47A2, SLC49A3, SLC49A4, SLC4A11, SLC4A1AP, SLC4A2, SLC4A3, SLC4A8, SLC4A9, SLC50A1, SLC51A, SLC52A3, SLC5A11, SLC60A1, SLC67A1, SLC6A20, SLC71A2, SLC75A1, SLC7A11, SLC7A5, SLC7A6OS, SLC7A7,
SLC8B1, SLC9A1, SLC9D1, SLCO2B1, SLCO3A1, SLCO5A1, SLF1, SLFN12, SLFNL1, SLIRP, SLMAP, SLX4IP, SLX9, SMAD3, SMAD7, SMARCA1, SMARCA5, SMARCAD1, SMARCAL1, SMARCC2, SMARCD2, SMARCE1, SMC2, SMC3, SMC4,
SMC6, SMCHD1, SMDT1, SMG5, SMG6, SMG7, SMG8, SMG9, SMIM12, SMIM14, SMIM26, SMIM30, SMIM5, SMNDC1, SMOX, SMPD4, SMTN, SMU1, SMUG1, SMURF1, SMYD5, SNAP23, SNAPC1, SNIP1, SNN,
SNORC, SNRNP200, SNRNP35, SNRNP40, SNRNP70, SNRPA, SNRPB, SNRPB2, SNRPC, SNRPD2, SNRPF, SNRPG, SNTG2, SNU13, SNUPN, SNW1, SNX1, SNX10, SNX14, SNX15, SNX16, SNX17, SNX19, SNX21, SNX33,
SNX5, SNX8, SOCS3, SOCS4, SOCS5, SOD2, SON, SORBS1, SORBS2, SORL1, SOST, SOX12, SOX6, SP1, SP100, SP110, SP2, SP3, SPA17, SPACA3, SPACA5, SPAG4, SPAG5, SPAG7, SPAG9,
SPATA12, SPATA17, SPATA20, SPATA24, SPATA2L, SPATA33, SPATC1, SPATS2L, SPC24, SPC25, SPDL1, SPECC1, SPEF1, SPEF2, SPEG, SPG11, SPG7, SPHK1, SPHK2, SPIC, SPINDOC, SPINT1, SPINT2, SPIRE1, SPMIP2,
SPMIP8, SPMIP9, SPOCD1, SPOCK1, SPOCK2, SPOP, SPOUT1, SPPL3, SPRED1, SPRED2, SPRED3, SPRY1, SPRY4, SPRYD4, SPSB1, SPSB2, SPSB3, SPTAN1, SPTBN2, SPTBN4, SPTBN5, SPTLC1, SPTLC3, SPTSSA, SPTY2D1,
SRA1, SREBF1, SREBF2, SREK1, SREK1IP1, SRFBP1, SRGAP3, SRI, SRP14, SRP19, SRP54, SRP68, SRP72, SRP9, SRPK2, SRPRA, SRRM1, SRRM2, SRRM5, SRRT, SRSF1, SRSF10, SRSF11, SRSF12, SRSF3,
SRSF6, SRSF7, SS18, SSB, SSBP1, SSNA1, SSR1, SSR3, SSRP1, SSU72, ST20, ST3GAL1, ST3GAL2, ST6GALNAC6, ST7L, STAMBP, STARD10, STARD13, STARD4, STARD6, STAT1, STAT3, STAT4, STAT5A, STC2,
STIL, STIM1, STK17A, STK25, STK32A, STK35, STK36, STK38L, STMN1, STMN3, STOML2, STON1, STOX1, STPG4, STRA6, STRADA, STRIP1, STRN3, STT3A, STT3B, STUB1, STX10, STX16, STX16-NPEPL1, STX1A,
STX3, STX4, STX8, STXBP1, STXBP2, STXBP3, STXBP4, STYK1, SUCLA2, SUCLG1, SUCO, SUDS3, SUFU, SUGCT, SUGP1, SUGP2, SULF2, SULT1C2, SULT2B1, SUMF1, SUMF2, SUMO2, SUMO3, SUN5, SUOX,
SUPT16H, SUPT4H1, SUPT5H, SUPT7L, SUPV3L1, SURF6, SUSD1, SUSD4, SUSD6, SUZ12, SVIL, SWAP70, SWI5, SWSAP1, SWT1, SYAP1, SYBU, SYF2, SYN2, SYN3, SYNCRIP, SYNE1, SYNE4, SYNGR2, SYNGR4,
SYS1, SYS1-DBNDD2, SYT12, SYT17, SYT7, SYT8, SYTL1, SYTL2, SYVN1, SZRD1, SZT2, TAB3, TACC2, TACC3, TACSTD2, TADA3, TAF1, TAF10, TAF11, TAF12, TAF13, TAF1B, TAF1C, TAF2, TAF3,
TAF4, TAF5, TAF6, TAF8, TAFA2, TANGO6, TANK, TAOK1, TAP2, TAPBP, TARBP2, TARM1, TARS1, TARS2, TAS1R1, TAS1R3, TAS2R5, TAS2R60, TATDN1, TATDN2, TATDN3, TBC1D10A, TBC1D10B, TBC1D12, TBC1D14,
TBC1D15, TBC1D17, TBC1D19, TBC1D2, TBC1D22A, TBC1D23, TBC1D25, TBC1D29P, TBC1D31, TBC1D4, TBC1D7, TBC1D8B, TBC1D9, TBCA, TBCB, TBCC, TBCCD1, TBCD, TBCEL, TBCK, TBL1X, TBL3, TBP, TBX18, TBX21,
TBX3, TBX6, TCAIM, TCEA1, TCEA2, TCEAL8, TCEANC2, TCERG1, TCF25, TCF3, TCF7, TCFL5, TCHP, TCP1, TCP11L1, TCTN2, TCTN3, TDG, TDP2, TDRD10, TDRKH, TEAD4, TEC, TEDC1, TEDC2,
TEFM, TEKT3, TEN1, TENM4, TENT2, TENT5A, TENT5B, TEPSIN, TERF1, TERF2, TERF2IP, TES, TESC, TEX10, TEX14, TEX55, TFAP2A, TFAP2C, TFB1M, TFCP2, TFDP2, TFIP11, TFPT, TFR2, TFRC,
TG, TGFB1, TGFBI, TGIF2, TGIF2-RAB5IF, TGM2, TGM5, TGS1, THAP1, THAP10, THAP11, THAP2, THAP5, THAP6, THAP8, THAP9, THBS3, THOC5, THOC6, THOC7, THPO, THRA, THRAP3, THUMPD1, THUMPD3,
THYN1, TIA1, TICRR, TIGIT, TIMM10, TIMM21, TIMM22, TIMM23B, TIMM29, TIMM44, TIMM50, TIMM9, TIMP2, TINAGL1, TINF2, TIPRL, TJAP1, TJP2, TJP3, TK2, TLCD1, TLCD3B, TLCD4, TLCD4-RWDD3, TLDC2,
TLE1, TLE3, TLK1, TLK2, TLL1, TLL2, TLN1, TLR1, TLR6, TLX1, TM7SF2, TM9SF4, TMA16, TMBIM1, TMC1, TMC6, TMC7, TMC8, TMCC2, TMCO2, TMCO4, TMED1, TMED10, TMED2, TMED7,
TMEM105, TMEM109, TMEM115, TMEM128, TMEM132A, TMEM134, TMEM143, TMEM144, TMEM14C, TMEM150A, TMEM158, TMEM160, TMEM161B, TMEM167A, TMEM167B, TMEM168, TMEM170A, TMEM179B, TMEM181, TMEM186, TMEM190, TMEM192, TMEM198, TMEM205, TMEM208,
TMEM209, TMEM216, TMEM229B, TMEM234, TMEM238, TMEM242, TMEM245, TMEM248, TMEM250, TMEM259, TMEM265, TMEM266, TMEM267, TMEM272, TMEM273, TMEM275, TMEM37, TMEM39A, TMEM39B, TMEM40, TMEM41B, TMEM44, TMEM45A, TMEM50B, TMEM52,
TMEM59, TMEM63B, TMEM63C, TMEM69, TMEM70, TMEM71, TMEM74B, TMEM78, TMEM79, TMEM87A, TMEM9, TMEM92, TMEM94, TMF1, TMPRSS13, TMPRSS3, TMPRSS4, TMTC1, TMTC2, TMUB2, TMX2, TMX3, TNFAIP1, TNFAIP2, TNFAIP3,
TNFRSF10B, TNFRSF10C, TNFRSF10D, TNFRSF19, TNFRSF1A, TNFRSF21, TNFRSF8, TNFSF9, TNIK, TNK2, TNKS, TNNC2, TNNT2, TNPO1, TNPO2, TNPO3, TNRC6B, TNS2, TNS3, TOE1, TOGARAM1, TOM1, TOM1L2, TOMM34, TOMM40,
TOMM40L, TOMM5, TOMM7, TOMM70, TONSL, TOP1, TOP1MT, TOP2A, TOP3A, TOP3B, TOR1A, TOR1AIP1, TOR1AIP2, TOR1B, TOR2A, TOR4A, TP53, TP53BP1, TP53INP1, TP53INP2, TPCN1, TPD52L2, TPGS1, TPI1, TPK1,
TPM2, TPP1, TPP2, TPR, TPRG1, TPRKB, TPT1, TPX2, TRA2A, TRA2B, TRABD, TRABD2A, TRAF2, TRAF3, TRAF3IP2, TRAF5, TRAF7, TRAIP, TRAJ43, TRAJ44, TRAJ59, TRAJ61, TRAK1, TRANK1, TRAPPC1,
TRAPPC10, TRAPPC12, TRAPPC13, TRAPPC2, TRAPPC2B, TRAPPC2L, TRAPPC4, TRAPPC6A, TRAPPC8, TRAV5, TRBC1, TRBV13, TRBV14, TRBV7-9, TREX1, TRIAP1, TRIB1, TRIB2, TRIM15, TRIM2, TRIM22, TRIM25, TRIM26, TRIM28, TRIM29,
TRIM31, TRIM35, TRIM39, TRIM41, TRIM46, TRIM5, TRIM52, TRIM66, TRIM69, TRIM72, TRIML1, TRIO, TRIP10, TRIP11, TRIP12, TRIP13, TRIP4, TRIP6, TRMT1, TRMT10A, TRMT10B, TRMT10C, TRMT11, TRMT112, TRMT13,
TRMT1L, TRMT2A, TRMT44, TRMT5, TRMT6, TRMT61A, TRNAU1AP, TROAP, TRPV6, TRUB1, TSACC, TSC1, TSC2, TSC22D1, TSC22D3, TSEN15, TSEN2, TSEN54, TSFM, TSKS, TSKU, TSLIG2, TSLIG3B, TSNAX, TSNAX-DISC1,
TSNAXIP1, TSPAN1, TSPAN10, TSPAN12, TSPAN16, TSPAN18, TSPAN31, TSPAN33, TSPAN4, TSPAN5, TSPAN6, TSPYL4, TSR1, TSSC4, TSTD2, TTC1, TTC14, TTC16, TTC17, TTC19, TTC21B, TTC22, TTC27, TTC31, TTC32,
TTC33, TTC4, TTC5, TTC6, TTF1, TTF2, TTI1, TTI2, TTL, TTLL1, TTLL11, TTLL3, TTLL5, TTYH2, TUBA1B, TUBA1C, TUBA4A, TUBA4B, TUBA8, TUBB, TUBB3, TUBB4B, TUBE1, TUBGCP4, TUBGCP6,
TUFM, TUFT1, TULP2, TUSC2, TUT1, TWNK, TXLNA, TXNDC11, TXNDC15, TXNDC16, TXNDC17, TXNL1, TXNL4B, TXNRD1, TYMS, TYRO3, TYW1, TYW2, TYW3, TYW5, U2SURP, UACA, UBA1, UBA5, UBA52,
UBAC1, UBAC2, UBAP1, UBAP1L, UBAP2, UBAP2L, UBASH3B, UBB, UBC, UBE2B, UBE2C, UBE2E1, UBE2E3, UBE2G1, UBE2H, UBE2L3, UBE2Q1, UBE2Q2, UBE2R2, UBE2T, UBE2V1, UBE2W, UBE2Z, UBE3B, UBE4A,
UBE4B, UBIAD1, UBL7, UBLCP1, UBOX5, UBP1, UBQLN4, UBR2, UBR4, UBR7, UBTD1, UBXN4, UBXN6, UCHL3, UCHL5, UCP3, UEVLD, UFD1, UFL1, UFM1, UFSP1, UFSP2, UGGT1, UGGT2, UGT8,
UIMC1, UMODL1, UNC119, UNC119B, UNC45A, UNC5CL, UNK, UNKL, UPF1, UPF3A, UPK2, UPRT, UQCC1, UQCC3, UQCC4, UQCC6, UQCR11, UQCRB, UQCRC1, UQCRC2, UQCRH, UQCRQ, UROD, USE1, USF1,
USP15, USP16, USP19, USP2, USP21, USP22, USP24, USP3, USP30, USP31, USP36, USP39, USP42, USP43, USP44, USP48, USP5, USP50, USP53, USP54, USP8, USP9X, USPL1, UST, UTP11,
UTP14A, UTP15, UTP18, UTP23, UTP25, UTP3, UTP6, UVRAG, UVSSA, VAMP4, VAMP8, VARS2, VASP, VCF1, VCF2, VCL, VCP, VCPIP1, VDAC2, VDR, VEGFA, VEZF1, VEZT, VILL, VIM,
VIPAS39, VIPR1, VIRMA, VMA22, VOPP1, VPS13A, VPS13B, VPS13C, VPS13D, VPS25, VPS26A, VPS26B, VPS29, VPS33A, VPS35L, VPS37A, VPS37B, VPS37C, VPS41, VPS45, VPS4B, VPS50, VPS51, VPS52, VPS53,
VRK1, VRK3, VSIR, VTA1, VTCN1, VTI1A, VWA5A, VWA5B2, VWA7, WARS2, WASF2, WASHC2A, WASHC2C, WASHC3, WASHC5, WBP1, WBP11, WBP1L, WBP2, WBP2NL, WDCP, WDHD1, WDR1, WDR11, WDR12,
WDR18, WDR20, WDR24, WDR3, WDR33, WDR36, WDR37, WDR38, WDR4, WDR43, WDR44, WDR45B, WDR46, WDR5, WDR53, WDR54, WDR5B, WDR6, WDR62, WDR7, WDR74, WDR75, WDR77, WDR81, WDR83,
WDR83OS, WDR89, WEE1, WFDC3, WFDC5, WHAMM, WHR1, WIPF2, WIPI1, WIZ, WLS, WNT10B, WNT2B, WNT5B, WRAP53, WSB2, WSCD1, WTAP, WWC1, WWOX, WWP2, XAB2, XBP1, XIAP, XKR9,
XPC, XPNPEP1, XPO1, XPO6, XPO7, XRCC1, XRCC4, XRCC5, XRN1, XRRA1, XTBD1, XXYLT1, XYLT1, XYLT2, YAF2, YAP1, YARS1, YARS2, YBX1, YBX3, YIF1A, YIPF2, YIPF6, YJU2, YJU2B,
YME1L1, YPEL2, YPEL5, YTHDC1, YTHDF1, YTHDF3, YWHAE, YWHAG, YWHAQ, YWHAZ, YY1AP1, ZAR1L, ZBBX, ZBED11, ZBED3, ZBED5, ZBED8L, ZBP1, ZBTB11, ZBTB16, ZBTB20, ZBTB21, ZBTB22, ZBTB25, ZBTB35,
ZBTB37, ZBTB38, ZBTB4, ZBTB40, ZBTB41, ZBTB47, ZBTB48, ZBTB5, ZBTB6, ZBTB7B, ZC2HC1A, ZC2HC1C, ZC3H10, ZC3H12A, ZC3H13, ZC3H14, ZC3H3, ZC3H4, ZC3H6, ZC3H7A, ZC3HC1, ZCCHC17, ZCCHC4, ZCCHC8, ZCCHC9,
ZCWPW1, ZDHHC1, ZDHHC12, ZDHHC18, ZDHHC5, ZDHHC6, ZDHHC7, ZEB1, ZFAND3, ZFAND4, ZFAND5, ZFC3H1, ZFHX2, ZFP36L1, ZFP36L2, ZFP37, ZFP57, ZFP62, ZFP91, ZFP91-CNTF, ZFPL1, ZFTRAF1, ZFYVE1, ZFYVE26, ZFYVE27,
ZGRF1, ZHX3, ZIC4, ZKSCAN2, ZKSCAN4, ZKSCAN8, ZMAT2, ZMPSTE24, ZMYM2, ZMYM4, ZMYM6, ZMYND10, ZMYND8, ZNF100, ZNF101, ZNF106, ZNF112, ZNF114, ZNF12, ZNF121, ZNF133, ZNF143, ZNF146, ZNF16, ZNF165,
ZNF169, ZNF175, ZNF180, ZNF181, ZNF182, ZNF184, ZNF189, ZNF19, ZNF2, ZNF200, ZNF205, ZNF207, ZNF211, ZNF212, ZNF219, ZNF221, ZNF222, ZNF224, ZNF225, ZNF226, ZNF227, ZNF235, ZNF24, ZNF25, ZNF263,
ZNF266, ZNF267, ZNF268, ZNF276, ZNF277, ZNF280B, ZNF283, ZNF292, ZNF3, ZNF30, ZNF302, ZNF317, ZNF320, ZNF321P, ZNF324, ZNF326, ZNF335, ZNF33B, ZNF343, ZNF350, ZNF354A, ZNF37A, ZNF383, ZNF384, ZNF385A,
ZNF391, ZNF394, ZNF395, ZNF398, ZNF407, ZNF408, ZNF410, ZNF414, ZNF417, ZNF425, ZNF430, ZNF443, ZNF444, ZNF473, ZNF48, ZNF480, ZNF484, ZNF490, ZNF500, ZNF503, ZNF507, ZNF511, ZNF512, ZNF514, ZNF516,
ZNF518A, ZNF519, ZNF524, ZNF527, ZNF532, ZNF543, ZNF547, ZNF548, ZNF551, ZNF552, ZNF562, ZNF564, ZNF565, ZNF566, ZNF572, ZNF573, ZNF574, ZNF575, ZNF576, ZNF579, ZNF580, ZNF581, ZNF584, ZNF585A, ZNF585B,
ZNF587B, ZNF593, ZNF594, ZNF597, ZNF598, ZNF599, ZNF609, ZNF613, ZNF614, ZNF615, ZNF618, ZNF622, ZNF624, ZNF627, ZNF628, ZNF641, ZNF644, ZNF646, ZNF649, ZNF653, ZNF654, ZNF668, ZNF669, ZNF670, ZNF670-ZNF695,
ZNF674, ZNF675, ZNF677, ZNF678, ZNF683, ZNF687, ZNF688, ZNF689, ZNF691, ZNF695, ZNF696, ZNF700, ZNF704, ZNF708, ZNF709, ZNF714, ZNF721, ZNF724, ZNF738, ZNF747, ZNF749, ZNF76, ZNF770, ZNF775, ZNF776,
ZNF778, ZNF780A, ZNF782, ZNF79, ZNF791, ZNF799, ZNF8, ZNF808, ZNF81, ZNF816, ZNF821, ZNF839, ZNF84, ZNF862, ZNF865, ZNF91, ZNFX1, ZNHIT1, ZNHIT2, ZNHIT6, ZNRD2, ZNRF2, ZNRF3, ZP3, ZPR1,
ZRANB2, ZRANB3, ZSCAN16, ZSCAN21, ZSCAN22, ZSCAN25, ZSCAN26, ZSCAN30, ZSCAN31, ZSWIM1, ZSWIM3, ZSWIM4, ZSWIM6, ZSWIM7, ZSWIM8, ZUP1, ZW10, ZWILCH, ZWINT, ZZEF1
